Compounds and their targets, DGIdb
Organism: Homo sapiens

[3H]TIOTROPIUM: CHRM3 (inhibitor; GuideToPharmacology); CHRM2 (inhibitor; GuideToPharmacology)
VU0119498: CHRM3 (modulator; GuideToPharmacology); CHRM1 (modulator; GuideToPharmacology); CHRM5 (modulator; DTC, GuideToPharmacology)
PD 102807: CHRM4 (inhibitor; GuideToPharmacology)
PCS1055: CHRM4 (inhibitor; GuideToPharmacology)
VU0010010: CHRM4 (modulator; DTC, GuideToPharmacology)
VU0467154: CHRM4 (modulator; GuideToPharmacology)
KT 5720: CHRM4 (modulator; GuideToPharmacology); CHRM1 (modulator; GuideToPharmacology)
LY2119620: CHRM4 (modulator; GuideToPharmacology); CHRM2 (modulator; GuideToPharmacology)
OrM3: CHRM5 (TTD)
CRYPTENAMINE ACETATES: CHRM5 (TTD)
HYOSCYAMINE: CHRM5 (TTD)
L-651582: CHRM5 (TTD)
OXITROPIUM BROMIDE: CHRM5 (TTD)
PRIFINIUM: CHRM5 (TTD)
GLYCERYLPHOSPHORYLCHOLINE: CHRM5 (TTD)
Dexpirronium: CHRM5 (TTD)
CIMETROPIUM BROMIDE: CHRM5 (TTD)
M4 agonist: CHRM5 (TTD)
PRAMIRACETAM: CHRM5 (TTD)
BUTYLSCOPOLAMINE: CHRM5 (TTD)
BELLADONNA EXTRACT, USP: CHRM5 (TTD)
MEBEVERINE: CHRM5 (TTD)
EMEPRONIUM: CHRM5 (TTD)
FLUTROPIUM BROMIDE: CHRM5 (TTD)
PROPIVERINE: CHRM5 (TTD)
CYCLOPENTOLATE: CHRM5 (TTD); CHRM1 (TEND, TdgClinicalTrial)
METHANTHELINE: CHRM5 (TTD); CYP2D6 (DTC); CHRM1 (TEND, TdgClinicalTrial)
ML380: CHRM5 (modulator; GuideToPharmacology)
ML375: CHRM5 (modulator; GuideToPharmacology)
VU0238429: CHRM5 (modulator; GuideToPharmacology)
α-CONOTOXIN GI: CHRNA1 (inhibitor; GuideToPharmacology)
α-CONOTOXIN MI: CHRNA1 (inhibitor; GuideToPharmacology)
WAGLERIN-1: CHRNA1 (inhibitor; GuideToPharmacology)
[3H]α-BUNGAROTOXIN: CHRNA1 (inhibitor; GuideToPharmacology); CHRNA7 (inhibitor; GuideToPharmacology); CHRNA9 (inhibitor; GuideToPharmacology)
[125I]α-BUNGAROTOXIN: CHRNA1 (inhibitor; GuideToPharmacology); CHRNA7 (inhibitor; GuideToPharmacology); CHRNA9 (inhibitor; GuideToPharmacology)
TRIMETHAPHAN: CHRNA10 (TEND, TdgClinicalTrial); CHRNA4 (TTD)
PENTOLINIUM: CHRNA10 (TEND, TdgClinicalTrial); CHRNA4 (TTD)
ALPHA-CONOTOXIN VC 1.1: CHRNA10 (TTD)
α-CONOTOXIN RGIA: CHRNA10 (inhibitor; GuideToPharmacology); CHRNA9 (inhibitor; GuideToPharmacology)
MUSCARINE: CHRNA10 (inhibitor; GuideToPharmacology); CHRNA9 (inhibitor; GuideToPharmacology); EHMT2 (DTC)
